GO term: serine-type endopeptidase activity
Species: Escherichia coli K-12
Database: Gene Ontology annotations
Description: Catalysis of the hydrolysis of internal, alpha-peptide bonds in a polypeptide chain by a catalytic mechanism that involves a catalytic triad consisting of a serine nucleophile that is activated by a proton relay involving an acidic residue (e.g. aspartate or glutamate) and a basic residue (usually histidine).
Identifier: GO:0004252
Parent terms: is a endopeptidase activity; is a serine-type peptidase activity
Aspect: molecular function
Evidence codes: IBA biological aspect of ancestor; IDA direct assay; IEA electronic annotation; IMP mutant phenotype; ISM sequence model

Genes annotated directly (11):
- clpP (ATP-dependent Clp protease proteolytic subunit): enables, IEA; IBA
- sppA (protease IV, a signal peptide peptidase): enables, IBA
- lon (Lon protease): enables, IMP PMID:15606774; IEA
- degQ (periplasmic serine endoprotease): enables, IDA PMID:21685389; IDA PMID:8576051; IEA
- ptrB (oligopeptidase B): enables, IDA PMID:1769955; IEA
- degS (serine endoprotease): enables, IMP PMID:12183368; IEA; IBA
- ompT (omptin family outer membrane protease OmpT): enables, IMP PMID:10692590
- degP (periplasmic serine endoprotease DegP): enables, IMP PMID:19255437; IDA PMID:2180903; IEA
- lepB (signal peptidase I): enables, IMP PMID:1618816; IEA; IBA
- glpG (rhomboid protease GlpG): enables, IDA PMID:12225666; IDA PMID:15616571; IDA PMID:16216077; IEA; 1 more
- dacB (peptidoglycan DD-endopeptidase DacB): enables, ISM PMID:2040429

Genes annotated directly: enables, IEA (6):
- prc (tail-specific protease)
- sohB (S49 peptidase family protein)
- ycbZ (putative ATP-dependent protease YcbZ)
- lexA (DNA-binding transcriptional repressor LexA)
- mepA (peptidoglycan DD-endopeptidase/peptidoglycan LD-endopeptidase)
- ydgD (putative serine protease YdgD)

Complexes and other annotated entities (3):
- Endopeptidase ClpAP complex: enables, IDA PMID:19368884
- Endopeptidase ClpP complex: enables, IDA PMID:22595189
- Endopeptidase ClpXP complex: enables, IDA PMID:19368884
